# 3'-5' DNA helicase activity

Organism: Homo sapiens
Source: Harmonizome dataset GO Molecular Function Annotations 2023
Set type: molecular function
Association: gene-molecular function associations from curated gene annotations
Measurement: association by literature curation

Catalysis of the unwinding of the DNA helix in the direction 3' to 5'. (Gene Ontology, GO_0043138)

Genes (15):
ASCC3, BLM, DHX9, ERCC3, FANCM, FBH1, HELQ, MCM2, MCM5, MCM6, NAV2, RECQL, RECQL4, RECQL5, WRN

Link: http://amigo.geneontology.org/amigo/term/GO:0043138
